# Microglial cell, Spinal cord

Organism: Mus musculus
Source: CellMarker 2.0
Tissue: Spinal cord
Condition: normal

Marker genes (14):
- Ackr2 (atypical chemokine receptor 2): reported as CCR9; review (PMID 31772305)
- Apoe (apolipoprotein E): experiment (PMID 32690972)
- C1qa (complement component 1, q subcomponent, alpha polypeptide): experiment (PMID 32690972)
- C1qc (complement component 1, q subcomponent, C chain): experiment (PMID 32690972)
- CD11b-AF488: experiment (PMID 33607232)
- Cd86 (CD86 antigen): review (PMID 31772305)
- Cst3 (cystatin C): experiment (PMID 32690972)
- Ctss (cathepsin S): experiment (PMID 32690972, 34588430)
- Cx3cr1 (C-X3-C motif chemokine receptor 1): review (PMID 34132743)
- Hexb (hexosaminidase B): experiment (PMID 32690972)
- Iba1 (induction of brown adipocytes 1): experiment (PMID 30975169, 33607232)
- Itgam (integrin alpha M): review (PMID 31772305)
- Ptprc (protein tyrosine phosphatase receptor type C): review (PMID 31772305)
- Tmem119 (transmembrane protein 119): review (PMID 34132743)

Cell Ontology: CL:0000129
Papers: GPR34 in spinal microglia exacerbates neuropathic pain in mice. Journal of neuroinflammation 2019 (PMID 30975169) | Single-cell analysis of the cellular heterogeneity and interactions in the injured mouse spinal cord. The Journal of experimental medicine 2021 (PMID 34132743) | Microglial regional heterogeneity and its role in the brain. Molecular psychiatry 2019 (PMID 31772305) | Cell type prioritization in single-cell data. Nature biotechnology 2020 (PMID 32690972) | Therapeutic and prophylactic effects of macrophage-derived small extracellular vesicles in the attenuation of inflammatory pain. Brain, behavior, and immunity 2021 (PMID 33607232) | A harmonized atlas of mouse spinal cord cell types and their spatial organization. Nature communications 2021 (PMID 34588430)
